# HP_CONJUNCTIVAL_ICTERUS

Organism: Homo sapiens
Source: MSigDB 2026.2.Hs, Human Phenotype Ontology

Conjunctival icterus. Conjunctival icterus is a condition where there is yellowing of the whites of the eyes. This is most commonly seen in patients who have liver disease. []

Members (9):
- DST (dystonin)
- TMEM63B (transmembrane protein 63B)
- PKHD1 (PKHD1 ciliary IPT domain containing fibrocystin/polyductin)
- UBR1 (ubiquitin protein ligase E3 component n-recognin 1)
- FH (fumarate hydratase)
- PIEZO1 (piezo type mechanosensitive ion channel component 1 (Er blood group))
- PIGA (phosphatidylinositol glycan anchor biosynthesis class A)
- SLCO1B3 (solute carrier organic anion transporter family member 1B3)
- SLCO1B1 (solute carrier organic anion transporter family member 1B1)

Exact source: HP:0032106
